Organism: Caenorhabditis elegans
Source: WormEnrichr library RNAi Phenotypes WormBase 2018
Set type: genes associated with a phenotype

Genes (86):
- tcer-1 (Transcription elongation regulator 1;WW domain-containing protein)
- smr-1 (Tudor domain-containing protein)
- sap-49 (Splicing factor 3B subunit 4)
- cfim-2 (Cleavage and polyadenylation specificity factor subunit 6;RRM domain-containing protein)
- cyn-4 (Peptidyl-prolyl cis-trans isomerase 4)
- mtr-4 (mRNA transport homolog 4)
- dhc-1 (Dynein heavy chain, cytoplasmic)
- usp-48 (Ubiquitin carboxyl-terminal hydrolase usp-48)
- mog-5 (putative pre-mRNA-splicing factor ATP-dependent RNA helicase mog-5)
- yju-2 (Splicing factor YJU2)
- ser-3 (G-protein coupled receptors family 1 profile domain-containing protein)
- sel-8 (Protein lag-3)
- dsl-1 (Delta-like protein dsl-1)
- eif-4A3 (RNA helicase)
- D1046.18 (uncharacterized protein)
- dxbp-1 (DNA/RNA-binding protein Kin17 WH-like domain-containing protein)
- glp-1 (glp-1/Notch intracellular domain)
- Y18H1A.9 (Zinc carboxypeptidase A 1)
- mdf-1 (uncharacterized protein)
- rab-18 (Ras-related protein Rab-18)
- rsp-4 (putative splicing factor, arginine/serine-rich 4)
- snu-66 (SNU66/SART1 family protein)
- prp-31 (U4/U6 small nuclear ribonucleoprotein Prp31)
- rbmx-2 (RRM domain-containing protein)
- gld-3 (Defective in germ line development protein 3)
- stip-1 (Septin and tuftelin-interacting protein 1 homolog;Tuftelin interacting protein N-terminal domain-containing protein)
- fog-3 (Anti-proliferative protein domain-containing protein)
- gut-2 (U6 snRNA-associated Sm-like protein LSm2)
- cki-1 (Cyclin-dependent kinase inhibitor 1)
- dsl-7 (Delta-like protein)
- gld-1 (Female germline-specific tumor suppressor gld-1)
- K09E4.1 (Protein kinase domain-containing protein)
- prp-9 (Matrin-type domain-containing protein)
- cus-2 (17S U2 SnRNP complex component HTATSF1)
- prp-17 (Pre-mRNA-processing factor 17)
- F37C12.14 (Ovule protein)
- prp-21 (uncharacterized protein)
- fog-1 (RRM domain-containing protein)
- mog-7 (GCF C-terminal domain-containing protein)
- dsl-6 (Delta-like protein)
- hrpu-1 (B30.2/SPRY domain-containing protein)
- abt-2 (ABC transporter domain-containing protein)
- cyn-15 (peptidylprolyl isomerase)
- mdf-2 (HORMA domain-containing protein;Mitotic spindle assembly checkpoint protein MAD2A)
- sftb-1 (Splicing factor 3B subunit 1 domain-containing protein)
- Y65B4A.8 (Cytidyltransferase-like domain-containing protein)
- dsl-4 (Delta-like protein)
- fbf-2 (Fem-3 mRNA-binding factor 2)
- syf-2 (Pre-mRNA-splicing factor syf-2)
- dnj-22 (J domain-containing protein)
- mog-4 (putative pre-mRNA-splicing factor ATP-dependent RNA helicase mog-4)
- K01G5.10 (Haloacid dehalogenase-like hydrolase domain-containing protein 3)
- sluh-7 (Pre-mRNA-splicing factor SLU7)
- cacn-1 (Splicing factor Cactin)
- snrp-200 (U5 small nuclear ribonucleoprotein 200 kDa helicase)
- dsl-3 (Delta-like protein)
- ddx-23 (putative ATP-dependent RNA helicase DDX23)
- lag-2 (Protein lag-2)
- hlh-12 (Helix-loop-helix protein hlh-12)
- arg-1 (Delta-like protein)
- prp-18 (Pre-mRNA-splicing factor 18)
- puf-8 (PUM-HD domain-containing protein)
- dsl-5 (Delta-like protein)
- btb-19 (BTB domain-containing protein)
- mog-1 (putative pre-mRNA-splicing factor ATP-dependent RNA helicase mog-1)
- lsm-7 (U6 snRNA-associated Sm-like protein LSm7)
- rbm-22 (Pre-mRNA-splicing factor RBM22)
- dlc-1 (Dynein light chain 1, cytoplasmic)
- prp-4 (Pre-mRNA processing factor 4 (PRP4)-like domain-containing protein)
- rnp-5 (RRM domain-containing protein)
- dsl-2 (Delta-like protein)
- uaf-1 (Splicing factor U2AF 65 kDa subunit)
- snu-23 (Putative zinc finger matrin-type protein snu-23)
- teg-4 (Splicing factor 3B subunit 3)
- isy-1 (Protein isy-1)
- ncbp-2 (Nuclear cap-binding protein subunit 2)
- vbh-1 (RNA helicase)
- rnp-2 (RRM domain-containing protein)
- apx-1 (Anterior pharynx in excess protein 1;Delta-like protein;EGF-like domain-containing protein)
- T23G11.10 (uncharacterized protein)
- ddx-15 (Pre-mRNA-splicing factor ATP-dependent RNA helicase ddx-15;RNA helicase)
- gld-2 (Poly(A) RNA polymerase gld-2;polynucleotide adenylyltransferase)
- rnp-6 (Poly(U)-binding-splicing factor rnp-6)
- sfa-1 (Branchpoint-bridging protein)
- rnf-113 (putative E3 ubiquitin-protein ligase rnf113)
- lsm-5 (U6 snRNA-associated Sm-like protein LSm5)

Gene set: tumorous germline WBPhenotype:0001038
